Organism: Homo sapiens
Source: miEAA, GO Annotations indirect mature

microRNAs (56):
hsa-miR-6516-5p, hsa-miR-16-1-3p, hsa-miR-302a-5p, hsa-miR-4324, hsa-miR-93-5p, hsa-miR-20a-5p, hsa-miR-6799-3p, hsa-miR-17-5p, hsa-miR-324-3p, hsa-miR-1303, hsa-miR-548l, hsa-miR-4778-5p, hsa-miR-3121-3p, hsa-miR-548ah-5p, hsa-miR-4694-3p, hsa-miR-224-3p, hsa-miR-548av-5p, hsa-miR-6738-3p, hsa-miR-496, hsa-miR-522-3p, hsa-miR-1200, hsa-miR-8060, hsa-miR-4727-5p, hsa-miR-20b-5p, hsa-miR-200a-5p,
hsa-miR-1255a, hsa-miR-8054, hsa-miR-146b-3p, hsa-miR-7154-5p, hsa-miR-548c-3p, hsa-miR-18a-3p, hsa-miR-144-3p, hsa-miR-200b-5p, hsa-miR-1273h-3p, hsa-miR-544b, hsa-miR-4709-3p, hsa-miR-7976, hsa-miR-526b-3p, hsa-miR-3609, hsa-miR-548k, hsa-miR-3678-3p, hsa-miR-4682, hsa-miR-1255b-5p, hsa-miR-101-3p, hsa-miR-106b-5p, hsa-miR-4796-3p, hsa-miR-1913, hsa-miR-6744-5p, hsa-miR-5001-3p, hsa-miR-216a-5p,
hsa-miR-106a-5p, hsa-miR-3173-5p, hsa-miR-142-3p, hsa-miR-4255, hsa-miR-519d-3p, hsa-miR-630

microRNA set: carbamoyl-phosphate synthase (ammonia) activity (GO:0004087)
